GO term: calcium ion homeostasis
Species: Candida albicans SC5314
Database: Gene Ontology annotations
Description: Any process involved in the maintenance of an internal steady state of calcium ions within an organism or cell.
Identifier: GO:0055074
Synonyms: regulation of calcium ion concentration
Parent terms: is a monoatomic cation homeostasis; is a inorganic ion homeostasis
Child terms with annotated genes: intracellular calcium ion homeostasis (14)
Aspect: biological process
Evidence codes: IMP mutant phenotype

Genes annotated directly (1):
- ECM7 (Ecm7p): acts upstream of or within, IMP PMID:23769872

Further genes annotated to more specific terms (14):
CAALFM_C113490CA CAALFM_C202490CA CAALFM_C207010WA CAALFM_CR03730CA CAALFM_CR10800CA CNB1 ENA2 ENA21 GDT1 PMC1 PMR1 SPF1 VCX1 YVC1
